spinocerebellar ataxia with axonal neuropathy 1
Mus musculus, Alliance of Genome Resources disease annotations

A nervous system disease characterized by autosomal recessive inheritance of spinocerebellar ataxia and peripheral neuropathy that has material basis in homozygosity for a mutation in the TDP1 gene on chromosome 14q32.11.

Identifier: DOID:0090115
Synonyms: autosomal recessive spinocerebellar ataxia with axonal neuropathy 1; SCAN1; spinocerebellar ataxia type 1 with axonal neuropathy; TDP1-RELATED CONDITION
Parent terms: is a Autosomal Recessive Spinocerebellar Ataxia with Axonal Neuropathy
Evidence codes: IEA electronic annotation; TAS traceable author statement

Associated genes (1):
- Tdp1 (tyrosyl-DNA phosphodiesterase 1): implicated, TAS (Tdp1<Gt(XD105)Byg>) PMID:17914460 | implicated via orthology, IEA based on TDP1 (Hsa), TDP1 (Sce), Tdp1 (Dme)
